Organism: Canis lupus familiaris
Source: Gene Ontology annotations
Aspect: biological process
Evidence codes: IEA electronic annotation

Genes annotated directly (2):
- ATG5 (autophagy related 5): involved in, IEA
- ATM (ATM serine/threonine kinase): involved in, IEA

Further genes annotated to more specific terms (1):
DDIT3

GO term: cellular response to nitrosative stress
Any process that results in a change in state or activity of a cell (in terms of movement, secretion, enzyme production, gene expression, etc.) as a result of a nitrosative stress stimulus. Nitrosative stress is a state often resulting from exposure to high levels of nitric oxide (NO) or the highly reactive oxidant peroxynitrite, which is produced following interaction of NO with superoxide anions.
Identifier: GO:0071500
Parent terms: is a response to nitrosative stress; is a cellular response to chemical stress
Child terms with annotated genes: intrinsic apoptotic signaling pathway in response to nitrosative stress (1)
